Organism: Danio rerio
Source: Gene Ontology annotations
Aspect: molecular function
Evidence codes: IBA biological aspect of ancestor

Genes annotated directly: enables, IBA (4):
dlg1a dlg2 dlg4b dlg1b

GO term: structural constituent of postsynaptic density
The action of a molecule that contributes to the structural integrity of a postsynaptic density.
Identifier: GO:0098919
Parent terms: is a structural constituent of postsynaptic specialization
